GO term: deuterosome
Species: Macaca mulatta
Database: Gene Ontology annotations
Description: A spherical, electron dense, cytoplasmic structure that is involved in de novo assembly of centrioles.
Identifier: GO:0098536
Parent terms: is a intracellular membraneless organelle
Aspect: cellular component
Evidence codes: IBA biological aspect of ancestor; IEA electronic annotation

Genes annotated directly (5):
- CDC20B (cell division cycle 20B): located in, IEA
- CEP152 (centrosomal protein 152): is active in, IBA | located in, IEA
- DEUP1 (deuterosome assembly protein 1): is active in, IBA | located in, IEA
- PLK4 (polo like kinase 4): located in, IEA
- SASS6 (SAS-6 centriolar assembly protein): located in, IEA
